Noonan syndrome with multiple lentigines 2
Danio rerio, Alliance of Genome Resources disease annotations

A Noonan syndrome with multiple lentigines that has material basis in heterozygous mutation in the RAF1 gene on chromosome 3p25.

Identifier: DOID:0080549
Synonyms: LEOPARD syndrome 2; LPRD2
Parent terms: is a Noonan syndrome with multiple lentigines
Evidence codes: IEA electronic annotation

Associated genes (2):
- raf1a (Raf-1 proto-oncogene, serine/threonine kinase a): implicated via orthology, IEA based on RAF1 (Hsa)
- raf1b (Raf-1 proto-oncogene, serine/threonine kinase b): implicated via orthology, IEA based on RAF1 (Hsa)
